Set: MP_DECREASED_MEMORY_B_CELL_NUMBER
Species: Mus musculus
Database: MSigDB 2026.2.Mm, Mammalian Phenotype Ontology
Description: reduced number of distinctly differentiated long-lived B cells that are readily activated upon reencounter of an antigenic determinant; memory B cells differentiate from antigen-activated B cells which have been selected for expression of higher affinity immunoglobulin
Exact source: MP:0008729

Members (7):
Ptprc Tlr4 Ighg1 Jak3 Ikbkb Cd22 Ighg2c
